# mesenchyme of paramesonephric duct of female

Organism: Mus musculus
Source: Alliance of Genome Resources curated wild-type expression
Aspect: anatomical structure

Genes expressed here (21):
- Ung (uracil DNA glycosylase): (TS22, RNA in situ) PMID:23920106
- Aicda (activation-induced cytidine deaminase): (TS22, RNA in situ) PMID:23920106
- Apobec2 (apolipoprotein B mRNA editing enzyme, catalytic polypeptide 2): (TS22, RNA in situ) PMID:23920106
- Chd2 (chromodomain helicase DNA binding protein 2): (TS22, RNA in situ) PMID:23920106
- Fzd1 (frizzled class receptor 1): (TS22, RNA in situ) PMID:17532316
- Wif1 (Wnt inhibitory factor 1): (TS23, RNA in situ) PMID:23087175
- Dnmt3a (DNA methyltransferase 3A): (TS22, RNA in situ) PMID:23920106
- Mlh1 (mutL homolog 1): (TS22, RNA in situ) PMID:23920106
- Tet3 (tet methylcytosine dioxygenase 3): (TS22, RNA in situ) PMID:23920106
- Tdg (thymine DNA glycosylase): (TS22, RNA in situ) PMID:23920106
- Apobec1 (apolipoprotein B mRNA editing enzyme, catalytic polypeptide 1): (TS22, RNA in situ) PMID:23920106
- Mbd4 (methyl-CpG binding domain protein 4): (TS22, RNA in situ) PMID:23920106
- Amhr2 (anti-Mullerian hormone type 2 receptor): (TS22, knock-in reporter) PMID:18213646; (TS22, RNA in situ) PMID:9790192; 2 more
- Pms2 (PMS1 homolog2, mismatch repair system component): (TS22, RNA in situ) PMID:23920106
- Tet2 (tet methylcytosine dioxygenase 2): (TS22, RNA in situ) PMID:23920106
- Tet1 (tet methylcytosine dioxygenase 1): (TS22, RNA in situ) PMID:23920106
- Dnmt3b (DNA methyltransferase 3B): (TS22, RNA in situ) PMID:23920106
- Sfrp2 (secreted frizzled-related protein 2): (TS22, RNA in situ) PMID:16700072
- Dnmt1 (DNA methyltransferase 1): (TS22, RNA in situ) PMID:23920106
- Smug1 (single-strand selective monofunctional uracil DNA glycosylase): (TS22, RNA in situ) PMID:23920106
- Apobec3 (apolipoprotein B mRNA editing enzyme, catalytic polypeptide 3): (TS22, RNA in situ) PMID:23920106

Identifier: EMAPA:35559
Parent terms: is a female reproductive system mesenchyme; part of paramesonephric duct of female
